MP_IMPAIRED_MUSCLE_REGENERATION
Mus musculus, MSigDB 2026.2.Mm, Mammalian Phenotype Ontology

decrease in the renewal, repair, and/or regrowth of muscle tissue following injury or disease

Exact source: MP:0013160

Members (26):
- Ano5 (anoctamin 5)
- Arhgap26 (Rho GTPase activating protein 26)
- Barx2 (BarH-like homeobox 2)
- Ccl2 (C-C motif chemokine ligand 2)
- Cebpb (CCAAT/enhancer binding protein beta)
- Dcaf6 (DDB1 and CUL4 associated factor 6)
- Dysf (dysferlin)
- Fgf6 (fibroblast growth factor 6)
- Foxj3 (forkhead box J3)
- Foxk1 (forkhead box K1)
- Ifng (interferon gamma)
- Kdm6a (lysine (K)-specific demethylase 6A)
- Lama2 (laminin, alpha 2)
- Mamstr (MEF2 activating motif and SAP domain containing transcriptional regulator)
- Mbnl3 (muscleblind like splicing factor 3)
- Mlx (MAX-like protein X)
- Mrln (myoregulin)
- Naca (nascent polypeptide-associated complex alpha polypeptide)
- Pax7 (paired box 7)
- Plau (plasminogen activator, urokinase)
- Prmt7 (protein arginine N-methyltransferase 7)
- Ptgs2 (prostaglandin-endoperoxide synthase 2)
- R3hdml (R3H domain containing-like)
- Sox15 (SRY (sex determining region Y)-box 15)
- Wfikkn1 (WAP, FS, Ig, KU, and NTR-containing protein 1)
- Wfikkn2 (WAP, follistatin/kazal, immunoglobulin, kunitz and netrin domain containing 2)
